mapk1
Homo sapiens, Harmonizome dataset GeneRIF Biological Term Annotations

mitogen-activated protein kinase 1. This gene encodes a member of the MAP kinase family. MAP kinases, also known as extracellular signal-regulated kinases (ERKs), act as an integration point for multiple biochemical signals, and are involved in a wide variety of cellular processes such as proliferation, differentiation, transcription regulation and development. The activation of this kinase requires its phosphorylation by upstream kinases. Upon activation, this kinase translocates to the nucleus of the stimulated cells, where it phosphorylates nuclear targets. One study also suggests that this protein acts as a transcriptional repressor independent of its kinase activity. The encoded protein has been identified as a moonlighting protein based on its ability to perform mechanistically distinct functions. Two alternatively spliced transcript variants encoding the same protein, but differing in the UTRs, have been reported for this gene. [provided by RefSeq, Jan 2014] (NCBI Entrez Gene Database, 5594)

Set type: biological term
Association: gene-biological term associations from literature-supported statements describing functions of genes
Measurement: association by literature curation

Genes (12):
AKT1 ATP1A1 CITED2 CREB1 CRKL DUSP6 ETS2 MAP3K21 MAPK1 MIR335 PML SYNE2
